# GOBP_PROTEIN_IMPORT_INTO_PEROXISOME_MATRIX_TRANSLOCATION

Organism: Mus musculus
Source: MSigDB 2026.2.Mm, GO biological process

protein import into peroxisome matrix, translocation

Members (5):
Pex13, Pex14, Pex5, Pex5l, Pex6

Exact source: GO:0016561
